uridine biosynthetic process
Schizosaccharomyces pombe, Gene Ontology annotations

The chemical reactions and pathways resulting in the formation of uridine, uracil riboside, a ribonucleoside very widely distributed but occurring almost entirely as phosphoric esters in ribonucleotides and ribonucleic acids.

Identifier: GO:0046109
Synonyms: uridine anabolism; uridine biosynthesis; uridine formation; uridine synthesis
Parent terms: is a uridine metabolic process; is a pyrimidine ribonucleoside biosynthetic process
Aspect: biological process
Evidence codes: IBA biological aspect of ancestor

Genes annotated directly (1):
- cdd1 (cytidine deaminase Ccd1): involved in, IBA
